Organism: Saccharomyces cerevisiae
Source: YeastEnrichr library InterPro Domains 2019
Set type: genes whose proteins contain a domain or belong to a family

Genes (13):
EFT1, EFT2, FUN12, GCD11, GUF1, MEF1, MEF2, RIA1, SNU114, SUP35, TEF1, TEF2, TUF1

Gene list: Translation elongation factor EFTu-like, domain 2
